DG(20:3(5Z,8Z,11Z)/20:4(8Z,11Z,14Z,17Z)/0:0)
Homo sapiens, Harmonizome dataset HMDB Metabolites of Enzymes

Link: http://www.hmdb.ca/metabolites/HMDB07461
Set type: metabolite
Association: protein-metabolite associations by manual literature curation
Measurement: association by literature curation

Genes (120):
AGK AKAP13 ARAF ARHGAP29 ARHGAP45 ARHGEF2 ARHGEF28 AWAT1 AWAT2 BRAF CDC42BPA CDC42BPB CDC42BPG CDIPT CDS1 CDS2 CEL CHN1 CHN2 CHPT1 CIT DAGLA DAGLB DEF8 DGAT1
DGAT2 DGAT2L6 DGKA DGKB DGKD DGKE DGKG DGKH DGKI DGKK DGKQ DGKZ GAL3ST1 GMIP KSR1 KSR2 LIPC LIPE LIPF LIPG LPL MOGAT1 MOGAT2 MOGAT3 MYO9A
MYO9B PCYT1A PDZD8 PGS1 PITPNM1 PLCB1 PLCB2 PLCB3 PLCB4 PLCD1 PLCD3 PLCD4 PLCE1 PLCG1 PLCG2 PLCH1 PLCH2 PLCZ1 PLEKHM1 PLEKHM1P1 PLEKHM3 PLPP1 PLPP2 PLPP3 PNLIP
PNLIPRP1 PNLIPRP2 PNLIPRP3 PNPLA2 PNPLA3 PNPLA4 PRKCA PRKCB PRKCD PRKCE PRKCG PRKCH PRKCI PRKCQ PRKCZ PRKD1 PRKD2 PRKD3 RACGAP1 RAF1 RAPGEF2 RASGRP1 RASGRP2 RASGRP3 RASGRP4
RASSF1 RASSF5 ROCK1 ROCK2 SGMS1 SGMS2 SNTG1 STAC STAC2 STAC3 TNS2 TRPC3 TRPC6 TRPC7 UNC13A UNC13B UNC13C VAV1 VAV2 VAV3
